Organism: Homo sapiens
Source: Harmonizome dataset ChEA Transcription Factor Binding Site Profiles (part 2 of 2)
Set type: transcription factor binding site profile
Association: gene-transcription factor binding site profile associations from low-throughput or high-throughput transcription factor functional studies
Measurement: association by data aggregation

Genes, continued:
NANS, ZNF786, SLC25A32, ZDHHC6, SLC35F3, PGLYRP2, ANKRD34B, MRPS30, POLB, SPNS3, CACNA1A, CPNE2, TBX4, RNF24, HOXC10, ITGA11, CLDN11, MYO1A, LOC154761, RUBCN, CDH5, COXFA4, CERT1, KIF20B, NRDE2,
DCAF13, SYT13, EBF1, WDR74, NTNG1, ZFYVE1, TSG1, ARHGAP44, GABRA6, OR6B3, FLOT2, TGIF1, MRM1, OR8S1, TMPRSS15, TMEM119, ASAP3, HSD17B11, ARL8B, ELAVL2, CCDC63, NAF1, IBA57, RIMS3, ZWINT,
NETO2, SHROOM2, NOL4, FSD1L, SYNE2, DERA, WIPF3, TRHR, AR, L3MBTL3, COL4A2, KIF1B, CA8, ARHGAP19, NLRP11, PCAT4, DYNC2H1, UNC13D, MTMR9, ZSCAN29, ATCAY, NAALADL2, DNAAF4, MCTP1, PARD3B,
SLC35E3, CD86, XKR7, RIMBP2, SV2C, NIBAN1, SLC16A1, CYLD, XXYLT1, HTR1F, TIPE1, FAM66C, SOX1, WLS, RTN1, LOXHD1, NLN, OR2AG2, VAX1, LINC00575, LSAMP, DNAJC1, LGMN, CCR4, GPR180,
YES1, VPS13C, ATP4A, PROKR2, VXN, RAB22A, BTNL9, CHST2, C19orf38, TENT2, IMMP2L, SLC6A19, MAP1A, RBKS, TPD52, AASS, ITGB4, EXOC1, HEMGN, CRYBB1, CPA6, HIBADH, CWH43, DHX30, NUP214,
ABCC12, UNCX, CNDP2, NBPF20, OTOP2, PCCA, AATF, FAM110B, NUP155, INPP5F, LAMP1, OR52D1, SHC2, RPTOR, CFAP20DC, CACNA1C, INPP5A, BBX, PKD1L1, SCMH1, ATL1, SLC16A7, ENTREP1, RAB37, ZC3H13,
PSTPIP1, SERP2, PRKCB, TNS1, SCEL, PLCL2, PALM2AKAP2, OGFR, TANK, ANO10, STAT6, ARMC2, DCHS2, CAB39, GPHN, UGT2B4, CUX1, FBN2, FBXL17, ATG5, UNC5D, EGFR, RHOJ, NOX1, LRRC17,
ARHGAP27, DOK5, SLC26A7, STX18, RFTN1, PDILT, MAGI2, ST7, HORMAD2, ZMIZ1, IFT56, SNRNP40, TMED10, DUSP26, PSPC1, ZNF208, CCDC80, NSRP1, DRGX, ZEB2, DNHD1, IRF2BP2, EFCAB6, JAG2, JDP2,
RAPH1, MDFIC, PPP1R8, MMRN2, UBC, ZNF841, ZSWIM6, TRIM61, UBR5, CEP170, LGALS13, NRIP1, SIX6, CENPO, GMPS, TBC1D8, ARHGEF11, SLC25A40, CTSG, MED30, CCRL2, HMGCL, TDRD7, RPL6, NPLOC4,
PRL, PHACTR4, GEMIN8, SYF2, FBXO38, SLC1A2, FSIP1, ITGA1, NPY1R, ANXA2, ATAD2B, HELT, CORIN, PIGR, CDH10, CFAP53, COQ10B, CD276, LOC146481, RNLS, RGS7, TTC13, PDS5A, CEP170P1, LOC145783,
PIAS1, LIPT1, ADGRL2, ILF3, GDF6, DOCK7, NAXD, ARHGEF3, KANSL1, POM121, ILDR1, SEM1, OSR1, GRM3, STK33, GC, ADGRD1, H1-7, MYCBPAP, PIGV, GALNTL5, REG3A, DAPK1, EPHB1, CTNNA2,
LCTL, SUSD6, H3-3A, COL28A1, IL1RAP, UNC45B, NFIX, CCNK, USP15, SYT4, MISP, PPP2R1A, LARP1B, MOCS2, FAM241B, CYB5B, KDM2B, OVCH1, DHX57, PTPRE, PRSS54, PPP2R2C, EXOSC10, IL12B, PDE8B,
ATP2B4, SLC4A10, ARID4B, GRIA3, KCNAB1, CEP78, FYB2, MAPKAP1, MYOF, LRRC4C, RBFOX3, BDKRB2, NFIC, ZMIZ2, RYBP, USP13, IKZF2, ANTXR1, BCL7A, TJP1, USH2A, DLC1, POLR2G, CDH2, CDH22,
ZNF177, SOX5, CDH8, OTOF, BEST1, GADD45A, DCAF5, FIBIN, WNK1, EMX1, CD164, CDH13, CMBL, RFPL4B, ING2, GTF2E1, DUSP18, BAZ2B, SUDS3, FBXO4, GRB7, RNF144A, NCOR2, MOSMO, FRMD3,
SLC35F6, AMMECR1L, RYR3, MKRN3, SEL1L, SLC10A7, MTR, PPIL3, C14orf39, EFHD1, CYP1B1-AS1, CAMTA1, COL14A1, CPE, ITPRID2, FBXW9, SLCO2A1, SIAH3, POLR2B, XDH, NEGR1, FABP5, NLGN1, FAM107A, KSR2,
SLC9A8, OR2Y1, NWD2, NELFA, RIMS1, TIAM2, TNFAIP2, GPR75, HGSNAT, TAMM41, ESRRG, TEKT4, RYK, ABI3BP, WDR7, PLPP4, MARK3, SYT16, GGT8P, AP1B1, PHEX, LRP12, WDR25, SP9, ZNF438,
STPG2, SIRPG, METTL16, EXO5, DDX60L, CSNK1A1, STAC, ARPIN, SLC9A9, FOXN4, MAP2K5, UGT2B10, CCDC88B, OR6F1, PARP16, TRDN, FRG2C, MED9, REST, EIF5A2, FAM27E5, DEFB109B, CCDC32, TENT5C, ACTR8,
ADAMTS2, P3H2, COPB1, CBX6, ARPC1A, LCMT1, KCTD16, GPATCH8, CMIP, FSTL5, STAU2, HNF4A, NAP1L4, GLIS1, TMCO4, YIPF7, LANCL3, CCR7, FBXL14, SIM1, GASK1B, SUB1, RARS2, IGF1R, COA8,
RADIL, AP1M1, RARS1, SLA2, USP7, ITGB6, HSPA4, MYO3B, TGFA, CPSF1, RERE, TTC7B, SCNN1G, OR5K1, GCC1, FGF12, PPEF2, EFCAB13, ENTHD1, CA10, PDE11A, GPR37, SECISBP2L, KLHL23, BAHCC1,
MACO1, EPHA7, GSTA1, PRAC1, SLC12A2, OTOAP1, PIP4K2A, PGAP1, LHX6, CORO2B, FHOD3, CAMSAP2, TLE1, MLLT1, H19, NR2C1, IRAK1BP1, SLC48A1, NARS1, LDLRAD4, ROPN1, ANAPC13, PAG1, KIRREL3, TGFB1,
XPO5, NLK, COTL1, TFCP2L1, CPT2, TBC1D32, STRBP, ASB1, KLRF1, RMI1, PPAT, CTIF, GPR78, SEC61A2, PITPNM2, GARIN1A, SMAD7, FAM13C, KCNJ3, SPEG, GATA3, SIGLEC8, SRSF4, ABCA17P, GDA,
MYLK, ANKRD46, SGCA, STAB2, SIDT1, NTSR2, PRR5L, SIK1, AKAP19, COLEC11, BBOX1, DDX47, SYT14, URB1, FBRSL1, SOAT2, F13B, OR5I1, KCNH2, C4orf17, ARFGEF3, PFDN5, HTR1E, TRIM37, RPN2,
MIA, KCNMA1, PACC1, SLC16A9, TEX101, TEKT3, CGA, KALRN, NUP37, RCSD1, ATAD1, HECW2, THUMPD2, CDCA4, GJD2, PRSS38, RAB10, SPATA31B1P, PPIP5K2, CYP2C9, TMEFF1, RGS1, ICOS, KCTD1, MREG,
ARHGEF4, DUSP8, IGF2R, SEZ6, MICU1, ARID5B, PBRM1, SPTB, IL4R, PLA2G10, KBTBD12, MAP3K14, ADGRG1, SPTAN1, DRD5, USP14, PDZRN3, ADGRB3, PIGT, SPAG9, IQSEC1, EPHA4, EIF3M, ZBBX, TCF3,
CRISP1, ITPRID1, LINC01565, HSBP1, RPL32, GBF1, RPS6KB1, FUT9, CHAF1A, TRHDE, SERINC5, PI3, RLN2, SPIDR, CLMB, CSMD1, KCNJ2, ST3GAL2, MYH1, MYO1B, PPP1R3A, DYM, ZNF77, PDE3B, SCN10A,
C5orf15, DCAKD, STARD6, MRPL45, MOAP1, USP29, CAMKK1, VSIG1, CLCN6, OR2W5, PDE6H, RNF157, PDZD2, SESTD1, GNG12, FOXB2, IL31RA, TMEFF2, C2CD5, PP2D1, KLF5, ZNF236, POU6F2, LYZ, LCT,
NFKBIZ, COL6A5, KRTAP9-9, FUT8, SH3D19, DICER1, LINC00301, ELFN2, OR2T10, FASTKD2, AGAP3, GRK3, SATB1, ADAM18, ST3GAL1, PLAAT1, MRTFA, GOPC, DPP10, LRFN2, ZNF287, HCLS1, PFAS, EVI5, MTSS1,
NFAT5, ESR1, ANXA4, PRAMEF20, ERCC6, GDAP1, STRA8, ASZ1, GRAMD2B, OR8K5, CNBP, RAD50, FEM1A, STMN2, PPP4R4, ARID1B, LINC02249, RIMKLA, MAPKAPK5-AS1, GLIS3, NUP93, ARL15, SLC25A37, TSKS, TM2D1,
ZDBF2, EFCAB8, INTS6, RFX2, PLB1, LDB2, TAF2, RYR1, RRP12, TMEM260, GLG1, DKFZP586I1420, PRKAR2A, CTNND2, CSN2, KCNIP4, ACAP2, PALB2, FFAR2, NDFIP1, BMPR1B, LTBP1, TMX1, SORCS2, TCF7L2,
ADD3, OLIG2, KANK1, RAP1B, KIF26B, TTC28, EIF2B4, RAB11FIP4, ZBTB32, MCPH1, LRP2, MAP4, OSTN, REV3L, TTN, VAT1L, ZRANB3, BATF, RRAS2, OXSM, SPA17, WSB2, VWA5B1, IPO11, LOC388955,
SH3RF1, FAM156B, CDH12, POLR2M, KXD1, TRIML2, PMPCA, TM4SF5, RALGPS2, SPINK2, CD274, SPCS3, AP3B1, ABLIM1, NKAIN3, STT3B, ENPP6, OPRL1, EML5, HCN4, ATXN7L3, CASR, RALGAPA1, DDI2, UBE2O,
CPM, CNTNAP5, BABAM2, CPLX1, TSEN15, MAS1, RNGTT, PAPSS2, FLNB, DSE, KDM4B, LYSMD3, IGSF5, EPG5, GOLGA4, DAW1, HYAL4, IFT81, FBXO16, VWA3A, ACTA1, STRIP2, GLRB, CDH26, NELFB,
UQCRQ, BTC, CNTN6, CEP43, COPB2, ATP9B, GALNT13, COL4A1, GPD2, SFI1, RASGRP3, SPATA17, GAS2L3, PRKDC, UBE2E3, CYP2C19, WNT5B, LINC02693, SNORD114-31, CFAP410, NIPBL, AK8, DKK1, COL8A1, OPTC,
DACH1, FLVCR2, CLSTN1, UBXN4, SUGCT, ADIPOR2, ZNF496, CCDC60, DCSTAMP, PXDNL, ATP8B4, CRYZ, CD58, INPP5D, ITGA9, MSRA, DNAJC28, SNX25, ADGRA3, PATJ, SLC35F1, SLC25A24, YTHDC2, GRK7, MCOLN3,
PLCB1, CHIT1, ST6GALNAC5, SOX6, PSMC1, HDAC4, RAI14, EVA1A, IGF2, OR4C45, B4GALT6, RBM6, AKR1C8, TAF4, TRPM8, C17orf100, HIRA, ARMC9, INPP4A, THUMPD3, SAMD7, PAM, CRYZL1, ZNF875, SYNE1,
WTIP, IRX4, ACAD10, TEX2, ZNF91, LPCAT3, OCA2, TMPRSS12, PDLIM4, EGLN1, FAU, PDE5A, B3GALT1, HCRTR2, ACACB, PATL1, CAPSL, COPZ1, PCSK1, GPR139, SHPRH, CSN1S2AP, LRRC69, AURKB, INO80D,
RNF121, FBXW8, RAB7A, NEDD4, ACSL1, USP32, SLC22A3, TNRC6B, SPIRE1, KLHL32, COQ8A, SUSD1, ARLN, KCTD19, PPP1R1C, EPB41L4A, TAFA5, ZHX3, SLC39A11, SAMD9, ZFR, KDM5A, AFTPH, RGS12, MAGEB18,
SMC4, CPLANE1, KLHL7, EFCAB14, SNX24, FAM135B, RBM15, GNAL, PSMA1, PTPRB, NEO1, ZBTB10, WDR49, RAD51B, IGFBP5, ERRFI1, SPHKAP, SMURF2, USP6NL, ARMH4, ANKS1B, CACNA1B, SLC2A10, PROCR, CYP2R1,
TMEM169, ALDH4A1, SCPEP1, LYRM1, BTF3L4, PLPPR1, A4GNT, SMOC2, GPSM2, GGCT, BMPR1A, ATP6V0D1, IL20RB, AIF1L, NUDT13, RPS12, HSD17B12, FAR2, ANGPT1, AK5, ESYT1, WDR70, ITGA6, MAB21L4, CASP2,
FCF1, GABRG3, ZC3H12A, IL1RAPL1, ACO2, DCAF4, MCUB, ZNF510, MIS18A, EIF2A, ZMYM1, GABRR2, BATF2, AMER3, FGF1, AOAH, TNKS2, TNPO3, APPL2, NOTCH2, DCD, LRP6, OR13G1, NOTCH2NLA, SH2D3C,
KLHL5, SLC38A10, CEACAM8, DNM1P46, RXFP1, MAT1A, ST8SIA4, GALNT17, JAKMIP1, LIG4, GAS2L2, NR2F2, FAM174B, ADGRF4, HAP1, ZNF229, LINC00523, DCC, UCHL3, LINC02145, ASTN2, FARP1, CMTM6, DRC7, CPNE8,
MGA, TFDP2, CCN5, EFCAB7, UBE2H, ZNF10, DISC1, DCTD, GDF2, SNN, ADAMTS3, CSRP1, SYT6, NAPG, SBDS, POFUT1, CASD1, RAB3IL1, RIT2, SMURF1, COPS8, ZNF608, ANKHD1, SPATA31E1, FRMPD4,
MANBA, IMPG2, ATF7IP, ZC3H12C, TMEM245, ABCB4, SLCO1A2, ARHGAP21, GPBP1L1, SVIL, NBEA, KCNK1, TMTC2, TNFAIP8, ABCA13, FERD3L, ZNF165, GATA5, ZFPM1, CABCOCO1, ARNT, SLC38A9, LOC285692, LMO2, SH2D1B,
SNORD114-23, DHCR7, OR2G6, CXCR4, RAPGEF5, NXN, ITPR2, SAMHD1, PRKG1, PUS7, ABCC6, CCDC149, ELF1, CDH7, NXPE4, MORC3, ZNF143, NSD1, OR13C4, PROS1, RXYLT1, C19orf47, FOXN2, NUDT16, SLC2A12,
AGBL1, PTGER3, DNAH12, MCM5, ELP6, ARMH1, CNGB1, CLMP, GANC, AMPH, ALOX12, KLHL31, POMZP3, PRDM6, NAV2, PARN, PIK3CB, TMOD3, SGMS2, LY6H, DIRC3, MMP15, SKAP1, RPS6KC1, SCARA5,
THEMIS, ZBTB38, PPP1R12B, DENND5B, TMEM132D, CD69, GSG1L, MACC1, ZNF624, PTPN5, SEMA5A, VPS33B, ANKRD26P1, DNAH14, PIP5K1B, NLRP12, CACHD1, CELF4, NCS1, SLC24A3, FABP6, FANK1, KLK7, TMEM39B, DMRTA2,
DIRAS2, GSDME, SDHAP1, THSD4, PDHX, PLEKHG1, TET1, AUTS2, IL36R, PCP4, TMEM106A, NDE1, TBC1D3F, NKAIN1, NHSL3, FAM20A, TGFBR3, ACSL4, DTL, CCDC68, MYB, AQR, SUPT3H, MYOM1, INSC,
YIPF5, SPIN2A, CELF5, AHCY, SUN1, PRR15, SUN5, PSG8, PSTPIP2, ARHGEF28, WDR97, NAA11, TM7SF3, OR3A3, MYLK3, GLYATL1, NANOS2, DIRC1, MBNL2, CACNG4, SMYD1, CCDC7, SFR1, GNS, RASSF2,
DISP3, SPOCK1, DYRK2, CLPTM1, LRBA, TXNDC9, PIKFYVE, KRABD3, MAST1, FGFR4, LSM8, SAP30L, LCN1, ZC3H11A, FA2H, CENPF, NUP107, NCOA3, BEX4, SLC5A4, ZNF587, LCOR, MICOS10, SNU13, AP2B1,
GPC6, TMEM144, NRP2, FRMPD1, IGF2BP3, HMG20B, CGNL1, PHKB, LRP1B, CFTR, LYPLAL1, POTEB, POR, ATAD2, GPR141, WBP4, IL1RAPL2, PAGE1, COL13A1, STK32B, KDM7A, SH3GLB1, KIAA1217, CXCL12, TEX44,
MOCS1, RARRES1, ERICH6, FAM219A, TNFRSF9, TSHR, GRID1, CUX2, RANBP10, MYOM3, INTS7, SPAM1, LRRC37A, TEKT5, SND1, H2AJ, B3GNT7, DMRT1, KCNQ1OT1, DCAF4L1, PLEKHH2, MND1, SNX13, GPR155, ANG,
SLC25A13, R3HDM1, FBXW10, CSMD3, SAMD4A, CRACR2A, ZMYM4, DES, UQCC1, DCUN1D3, IRF8, EPHB3, KCNK13, KAT6B, NLRP5, LOC283856, MTG2, EIF4B, PDCD5, AIDA, THSD7B, ASPH, DSC3, ELMO1, ARHGAP39,
ARHGAP15, MTNAP1, ENOX1, CD36, IGSF21, LOC654342, RASA2, ABCC1, WDPCP, PPARA, DPP8, SH2D4A, PAX5, OR8U8, DOCK5, ALX1, LMNTD1, TNNI3K, RELN, MAN2B2, ITPR1, COBL, KCNK12, MRTFB, RND2,
ACTR3B, CFDP1, HLTF, FGF14, TSPYL5, CALU, FH, CR2, INF2, TNFSF11, LMO7, RIMS4, MCTP2, TM4SF20, EPCIP, GIMAP4, TOX, MAN2B1, COX7A2L, PDAP1, GNAS, CSNK1G1, PTPN6, RAB4A, CDHR2,
SYNGR1, CTDSP1, GOT2, BCYRN1, SPATA6, OR2T12, LGALS4, PTGIS, ADORA3, HSP90B1, AMBRA1, BRIP1, AHSP, PIF1, HS3ST1, KIF3C, DENND1B, ADAR, KDELR1, NUDCD1, ZNF85, TICRR, PHF14, PPP1CC, EIF5B,
ACOX2, COPA, DET1, NEBL, NIBAN2, RHBDL3, RAB23, UBN2, ETV5, MAPRE2, OR5B2, CCM2L, IFFO2, FURIN, SAMTOR, SDK1, DNAJB4, CHCHD3, SRD5A3, SULT1C3, TOP3B, VEPH1, CCDC144BP, CADPS, PCCB,
NALCN, CSMD2, SUSD5, SPTSSB, HMGN5, RELCH, PDCD2, WEE2, RCOR1, COL4A4, AQP6, SLC35F2, TMPRSS11D, PRKCE, LYPD4, TTC1, OR9Q1, MTMR3, AOX1, FOXN3, RBM47, SPEF2, ERAP1, BPTF, IL15RA,
CDC5L, CSTPP1, PKP2, PRPSAP2, MYO1E, MRGPRX2, CAT, USP34, BCAS3, CIAO2A, ITSN2, ARAP2, PTCHD4, MBNL1, ZBTB26, IGHMBP2, FARSB, KLHL1, PIWIL2, CDK12, EPB41L3, FMNL2, SWAP70, MRPS27, MYRIP,
TSPAN12, CROCC, DOCK3, MUC13, MSMB, WAPL, MDH1, CREB5, SLITRK2, KIR2DS4, PTPRS, BACH2, TAOK1, MMP19, CACNA1D, UNC93A, RHBDD2, TCF20, GNAI1, ALMS1, DROSHA, TYW1, HERC2, AFF1, IPMK,
SLC2A13, CD163L1, LYZL4, AKNA, SGSM2, DNAJB6, CCDC178, OR4X1, CCDC91, MGP, PIPSL, ZNF778, MICAL2, WASF2, ANKS6, SLC8A1, PLCXD3, POLG2, NMNAT2, PCDH7, AGAP6, CTSV, ZNF561, MBTD1, SPPL2A,
GCLC, RNF150, ESRP1, B4GALT5, PTENP1, EYA1, MYO9B, GRIA1, PCBD2, HERPUD2, TAS2R40, LMX1B, TNIP1, PPARGC1A, IRF2, MOB1B, RHAG, GMEB2, PAH, ADAMDEC1, WASL, MMP16, CLK2P1, TBL2, EZH2,
MUC20, PLXDC1, PSMB1, FAM27C, TSEN2, OSBPL10, SERGEF, ADAD1, PMFBP1, TBL1XR1, RBPJ, ZNF542P, BOC, RABGAP1, RTL4, PTPRM, ERAP2, TLR5, SENP7, GOLGA5, SKAP2, PPME1, TOPBP1, ARSB, AP1S3,
CPVL, PSMA8, PHF20, NRCAM, CNTN3, YBX2, SH3BGR, XKR6, ANKAR, MAP10, ADAM2, STMN1, SLC22A9, CRIM1, RAET1G, RAP1BL, EIF4G3, DEPTOR, NHLH2, PI4K2A, KCNH7, DEFB115, CCNL2, FAM81B, SNX9,
ZFP42, CNGB3, KRT38, MAGEA5P, PKP4, EMC8, CCBE1, VRK1, REG4, NTN4, LARP4B, ICA1L, APOC1, ERC2, PGM5, FCHO2, TLL1, OTULINL, GPM6A, TRIM47, OR2T2, C1QB, ANKRD45, SYVN1, ZNF835,
PID1, SUN3, RNF169, GPD1L, TTC17, CIITA, LAMC3, ITGB3, C1QTNF7, SLC8A2, LAMA4, SETBP1, TMEM229B, RBBP6, NDN, NEUROD6, CRYGB, EXOC4, DCLK1, CFAP100, TOMM7, CTTNBP2, ARHGAP28, CXXC1, HNRNPUL1,
HIBCH, LEPR, OPRK1, TIMP2, TSLIG3A, MST1R, MAGI1, DEFB114, RARB, IFT43, TACC2, XAF1, PARG, PRKCG, WWC2-AS2, SPTBN1, MPP2, STX17, PNPLA7, SLC22A14, NEK1, CKAP5, SBF2, LHPP, IKBKE,
RNF138, WIPI2, LAIR2, TBC1D4, PRKCH, DSCR4, DMXL1, ALK, EPB41L5, GALP, SSUH2, ACKR3, PDIA4, PTPRK, NUP205, LDAH, SUGT1P1, NBAS, PLPPR5, AMZ1, PLEKHA7, CNDP1, EBF3, PNLIPRP3, ADAMTS6,
LRRTM3, FLG2, SMYD4, SLC44A1, CBLN1, HYKK, CCDC146, GLDC, PLAAT3, CADPS2, ADAMTS14, LRRTM4, C10orf71, ADAMTS16, SLC12A7, SYT9, UST, FAM169BP, EHMT1, TANC2, ABTB2, CD96, NDUFS4, FHIP1A, NPAS3,
STX8, NSD3, TSPYL4, SRPRA, C12orf42, RASSF8, DPPA4, MRPL36, EPHA3, CD163, TGFBR2, CCND1, SSH2, IL7R, ETV1, SLC33A1, ROBO2, ANO5, EEIG1, EPHX3, LBH, TSPAN9, PER2, MOGAT1, EMC10,
ZNF518B, LATS1, ADRA2A, UBA6, PBX3, ZFPM2, CDH18, IMPDH1, CACNB2, NBR1, ST3GAL6, KIAA0319L, SOX14, TLK1, RABL3, RALYL, SLC24A2, MMD, GTSF1L, KCNK18, NRXN3, ADAMTS19, SLC20A2, TMEM196, HK1,
PHF21A, VPS13B, SIRPA, NOX5, KIAA0087, OSBP2, FRK, SIGLEC6, DPH5, SKIL, GHRHR, GYPC, SMAP2, GH2, ARIH2, SSH1, SLAIN2, VWA8, PRTG, ATP2B2, PIGG, OAT, PPFIA1, LNX1, NKTR,
ZSWIM2, IKZF1, RPA1, CWC27, TNFRSF14, ZNF507, TDRD9, NKD1, CDC23, GPC5, SLC4A3, BCL2L15, RIN3, LRMDA, HNRNPU, SLC16A2, BICC1, NRG1, TRPM3, MTFR1L, DAB1, COG4, TMEM38B, ANKRD30BL, LAT,
EP400, SMPDL3A, CCR3, LINC00029, PPP1R2B, UNC5C, SSTR3, KIAA1958, DIS3L2, ZNF595, ARSK, LINC02913, SLC12A5, MSI2, ACVR1C, ANKRD6, AKAP7, NT5M, ZNF536, JAKMIP2, ACOXL, ZC3H7B, MVB12B, SPATA16, ADARB2,
FAM201A, DOCK10, TMEM45A, TAC4, AGTPBP1, SORCS1, SALL3, TMEM183A, S100Z, NALF1, CRTAP, FAR1, POLR2A, SGCZ, MAP3K5, CHSY3, TNFRSF17, MAPK4, BLNK, FABP4

Gene list: TCF4-23295773-U87-HUMAN
Study: PMID:23295773
